# FXYD2

Organism: Homo sapiens
Source: Harmonizome dataset Pathway Commons Protein-Protein Interactions
Set type: interacting protein
Association: protein-protein associations from low-throughput or high-throughput protein-protein interaction data
Measurement: association by data aggregation

FXYD domain containing ion transport regulator 2. This gene encodes a member of the FXYD family of transmembrane proteins. This particular protein encodes the sodium/potassium-transporting ATPase subunit gamma. Mutations in this gene have been associated with Renal Hypomagnesemia-2. Alternatively spliced transcript variants have been described. Read-through transcripts have been observed between this locus and the upstream FXYD domain-containing ion transport regulator 6 (FXYD6, GeneID 53826) locus.[provided by RefSeq, Feb 2011] (NCBI Entrez Gene Database, 486)

Genes (1):
ATP1A1

Link: http://www.ncbi.nlm.nih.gov/gene/486
